# Learned Helplessness

Organism: Homo sapiens
Source: miEAA, HMDD precursor

microRNAs (8):
hsa-mir-141, hsa-mir-182, hsa-mir-183, hsa-mir-200a, hsa-mir-200b, hsa-mir-200c, hsa-mir-429, hsa-mir-96
